# regulation of collagen metabolic process

Organism: Macaca mulatta
Source: Gene Ontology annotations
Aspect: biological process
Evidence codes: IEA electronic annotation

Any process that modulates the frequency, rate or extent of the chemical reactions and pathways resulting in the metabolism of collagen, any of a group of fibrous proteins of very high tensile strength that form the main component of connective tissue in animals.

Genes annotated directly (1):
- MFAP4 (microfibril associated protein 4): involved in, IEA

Further genes annotated to more specific terms (17):
EMILIN1, FAP, TGFB3, WNT4, ITGB1, F2, LARP6, TGFB1, F2R, BMP4, CST3, SUCO, SERPINF2, IL6, VSIR, CREB3L1, VIM

Identifier: GO:0010712
Synonyms: regulation of collagen metabolism
Parent terms: is a regulation of metabolic process
Regulates: regulates collagen metabolic process
Child terms with annotated genes: regulation of collagen catabolic process (4); negative regulation of collagen metabolic process (3); positive regulation of collagen metabolic process (12); regulation of collagen biosynthetic process (13)
